GO term: leukotriene-A4 hydrolase activity
Species: Gallus gallus
Database: Gene Ontology annotations
Description: Catalysis of the reaction: H2O + leukotriene A(4) = leukotriene B(4).
Identifier: GO:0004463
Parent terms: is a ether hydrolase activity
Aspect: molecular function
Evidence codes: IBA biological aspect of ancestor; IEA electronic annotation

Genes annotated directly (1):
- LTA4H (leukotriene A4 hydrolase): enables, IEA; IBA
